# GOMF_ARACHIDONATE_14_15_EPOXYGENASE_ACTIVITY

Organism: Mus musculus
Source: MSigDB 2026.2.Mm, GO molecular function

arachidonate 14,15-epoxygenase activity

Members (18):
Cyp1a1, Cyp1a2, Cyp1b1, Cyp2c23, Cyp2c29, Cyp2c37, Cyp2c38, Cyp2c39, Cyp2c40, Cyp2c50, Cyp2j11, Cyp2j12, Cyp2j13, Cyp2j5, Cyp2j6, Cyp2j7, Cyp2j8, Cyp2j9

Exact source: GO:0008404
